# integral component of neuronal dense core vesicle membrane

Organism: Homo sapiens
Source: SynGO

Annotated genes (3):
- SYT5 (synaptotagmin 5): PMID 12006594 (intacttissue, wb, generic, antibody)
- SYT4 (synaptotagmin 4): PMID 19136969 (intacttissue, em, wb, generic, ip, antibody); PMID 19448629 (cultneuron, confocal, antibody)
- SLC18A2 (solute carrier family 18 member A2): PMID 7568015 (intacttissue, em, antibody)

GO term: GO:0099066
